Organism: Mus musculus
Source: Enrichr library ESCAPE
Set type: gene sets from embryonic stem cell studies: binding targets, perturbation responses, interactions and screen hits
Resource: http://www.maayanlab.net/ESCAPE/

Up-regulated or higher (350):
4930430O22Rik, Rfpl4b, Aqp9, Zbtb32, Ropn1, Smyd1, Pnpla5, Ppp1r42, Susd1, Atp1a4, LOC14210, Plek, Timd2, Alppl2, Snord116, Flacc1, Fxyd4, D430020J02Rik, 9130024F11Rik, Adipoq, Casp12, Cspg5, Dhrs2, Ggt5, Ank1,
5830448L01Rik, Ccl19, Gjb5, Osm, C8a, Nmu, Sfmbt2, Ces1g, Atp12a, Tmem253, Myot, Banf2, 1700041G16Rik, Scgb3a1, P4ha3, Or8b1, D030051J21Rik, Or6c76b, H3c13, Icam2, Sdk1, Cyb5r2, Vmn1r185, Thbd, Nanos3,
Ephx2, Prss46, Sh2d4b, Slc27a5, Cpne5, Magec2, Klb, Cacna1c, Hal, 1700084P21Rik, E130202H07Rik, Cdh17, Gm5086, Nherf4, Lims2, Hopx, CYPT8, Mras, Cmtm5, Cyp11a1, Nkx2-2, Adh7, Ube2q2l, Cldn34b4, LOC633716,
Or5m13b, Gimap1, Ccdc70, Cyp4f14, Toporsl, Prss32, Or6b3, Rgn, Evx1os, 4933407I05Rik, Gm16434, Gm20558, Mettl5os, 1700024G13Rik, Sec16b, Col5a2, Speer4e1, Sv2c, F420015M19Rik, Casq1, Lama1, Grip2, Acsm3, Ildr1, Zfp493,
Dnah9, Trim52, Etnk2, 4731417B20Rik, Cubn, Vmn2r-ps105, Piwil2, Adgrf5, USP-PS, Tmprss6, Pcdhb12, Casq2, Pax7, Hoxc10, 4930532I03Rik, H1f3, Flicr, Esam, Ankk1, Gm7244, AI317395, D630039A03Rik, Hhip, Sgms2, Bmp10,
Kcnj11, Gast, Ncf2, Or4c11b, Xlr5c, Krtap4-16, Serpina3h, Khdc1a, Or1f19, Fap, Tex101, EG625670, Pnlip, 2310043M15Rik, 2900026A02Rik, Hr, 6030442E23Rik, Apol6, Gip, Lingo4, Stk33, Gna14, Myo1g, Nlrp9b, Napsa,
Ntng1, C730014E05Rik, Mtcl3, Upk3b, Kpna7, 1700112J05Rik, H2bw2, Igkv1-132, A130015J22Rik, Ctxn3, Gamt, Ceacam13, Majin, Col13a1, Mst1r, C530005A16Rik, Cysrt1, Cypt12, Casp14, Pla2g12b, Spmip1, Kcnh5, Aldh1a1, W77162, Lctl,
Or8b3, Skor1, Ehmt2, Vsig2, Nppb, Slc3a1, 2210406O10Rik, BC032203, Rtl5, BC021614, Myl7, Slc51a, RP23-394O9.3, Hbb-bh1, Lim2, Sfrp5, Celf5, Slc35f4, Trpc6, Cldn11, Scgb1c1, Esrrb, 4930429H19Rik, Nkx2-9, Trim47,
Vmn1r74, Hsd17b3, Apol8, Ldlrad4, Cltb, Klk10, Dync1i1, E230001N04Rik, Ascl2, Adap1, Endou, Lax1, Accsl, Ppm1j, Dlx1as, Sstr2, Khdc1c, Rab7b, Gdap1, Mall, Ren1, Cd96, Vstm5, Vmn1r174, Ntm,
Ces5a, Ptprm, Fam110d, Ifitm6, Igkv1-135, Frmd4a, Nkain4, E130120C16Rik, Drc2, Prdm13, Hmces, Slc38a5, Pip4k2b, Rhobtb1, Mir100hg, AU015228, Abi3bp, Ugt1a5, Kcnq1ot1, Pabpc6, Igh-VX24, Nkx6-3, Timp4, Zim2, Scn9a,
Casp1, A830036E02Rik, Parvb, Tnfaip8l2, Ranbp3l, Hnf1a, Fezf2, Avpr1a, 2310065F04Rik, Defb42, Rbm41, Cimap3, Ttll13, A830008E24Rik, Mptx1, 1700069L16Rik, Calml4, Or12e10, Wfdc18, Gm6117, Mtarc1, Lrg1, Gjd2, Tex12, Svet1,
Krtap21-1, 1700126G02Rik, Pdgfc, Rfpl4, Gcnt3, Cd79a, Fbxo16, 3110004A20Rik, Gm20556, Hsbp1l1, 2500004C02Rik, Leat1, Ccdc28a, 8430426J06Rik, Ren2, Slc11a1, Dbhos, 9330159F19Rik, B430319G15Rik, Prkag1, Rnase12, Mb21d2, EG639418, LOC432488, Cmbl,
Slc6a1, Magea9, Cst9, Cd37, E030011O05Rik, N4bp2l1, Hes3, Smim30, Fancd2os, Duox1, Hs3st4, Lcat, Slc16a9, H60a, Notch4, LOC674794, Ttc22, Gdpd5, Slc5a1, Ptpn20, 6430571L13Rik, Lrrtm2, Ube2u, Tmprss5, 2200001K16Rik,
Tril, Oxsm, Nfix, Txndc2, Hoxa9, BC048679, Tnfsf18, 4931440P22Rik, Akap14, Hck, 1700086P04Rik, Aldh1a3, Kif26b, Hhat, Sult2a2, Gabrq, 1700030E10Rik, Pramel52-ps, Scgn, Fgf10, Ampd3, Csgalnact1, Gpr137, Gdf5, Tmt1b

Down-regulated or lower (527):
1600029I14Rik 1700012E03Rik 1700017J07Rik 1700022F17Rik 1700024B18Rik 1700030M09Rik 1700072H12Rik 1810007D17Rik 2010016I18Rik 2200002J24Rik 2310047D07Rik 2610028H24Rik 3100002H09Rik 3110006O06Rik 3830432H09Rik 4833412C05Rik 4930449I04Rik 4930533B18Rik 4930556M19Rik 4930578G10Rik 4930599N23Rik 4931419H13Rik 4931430N09Rik 5730419F03Rik 6720468P15Rik
9130209A04Rik 9430021M05Rik 9430024C03Rik 9430027B09Rik 9430096G21Rik A730098A19Rik A830018L16Rik Aadac Aadacl2 Aadat Loricrin AB041803 Abcb11 Ablim2 Abo Ackr4 Acp3 Adad1 Adra2a Alk Alox12e Alx1 Amy1 Anks1b Anxa10
Aph1b Apln Apold1 Arl6ip6 Asb4 Aspa Astn1 Atp10a Atp6v1c2 Atp8a2 B230119M05Rik B3galnt2 B3gat2 B630019K06Rik B930082K07Rik B930099G20 BC006965 BC013712 BC037156 Brdt Btf3-ps5 Btla Btn1a1 Bud13 C030014I23Rik
C130040N14Rik C230031I18RIK C230035I16Rik C230053D17Rik C77681 C78900 C87129 C87161 Cacna1g Cacna1h Cacnb2 Cap2 Cass4 Catsperb Ccdc136 Ccdc149 Cd22 Cd40 Cd59a Cdh10 Cdh3 Cdh9 Cdhr5 Cdkn1c Cemip2
Cfap206 Cfap299 Cfap61 Cftr Chchd10 Clcn5 Cldn1 Clec2l Coch Col25a1 Colgalt2 Cops3 Cpt1b Cpvl Crisp1 Crtc3 Cux2 Cxcl12 Cxcl17 Cyp2a5 Cyp2b9 Cyp2c40 Cyp2c70 Cyp2j13 Cyp2j9
Cyp3a13 Cytl1 D4Ertd681e D6Ertd160e Defa5 Dhrs3 Dhrs7 Disc1 Dlgap2 Dll1 Dll3 Dll4 Dmgdh Dmrt2 Dmrt3 Dmrta1 Dnah2 Dnah2os Dntt Dpp4 Dpp6 Dsc2 Dtd1 E130006D01Rik EG328082
EG620532 Egr2 Elovl2 Emp1 Eomes Epha7 Erap1 Etohi8 Eya2 F10 Fabp7 Fam13a Fam241a Fam50b Fbxw17 Fga Fgf20 Fgf5 Fgf8 Fn3k Foxd4 Frmd4b Fstl5 Gabra3 Gad1
Gadd45g Gbp2 Gbp2b Gbp3 Gbp6 Gcm2 Gfra1 Gfra3 Gm10760 Gm12070 Gm12866 Gm13344 Gm5126 Gm52599 Gm5619 Gm5782 Gm5820 GM6250 Gm6419 Gm6480 GM6617 Gm6985 Gm6999 GM787 Gm7932
Gnao1 Gngt1 Gpm6a Gpr156 Gpr62 Gprc5c Grb14 Grid1 Grin1 Grm6 Guca2a Gucy1a1 Has2 Hecw1 Hes6 Hnmt Hoxa13 Hoxb1 Hoxb5 Hoxb8 Hoxc6 Hoxd13 Hpx Hrk Htr1d
Huwe1 Ica1l Id1 Id2 Id4 Idi2 Ifi35 Ifih1 Ifit1 Ifit1bl2 Ifna16 Ifnar1 Ifnb1 Igdcc4 Igf2bp1 Igf2os Ighm Igtp Il10 Il13ra1 Il15ra Il17rb Ins2 Insm1 Insr
Iqcf3 Irf1 Irf7 Irgm1 Irs1 Irx3 Irx5 Isg15 Ism1 Itga11 Itgam Itih1 Jazf1 Kcna1 Kcna6 Kcnab3 Kcnh1 Kcnh8 Kcnj3 Kcns2 Kdr Kif1a Kl Klhl29 Klk1b1
Klk1b24 Klk1b26 Klk1b3 Klk1b5 Klk1b7-ps Klk5 Kng1 Krt12 Krt1c Krt27 Krtap31-1 Ldhb Lefty1 Lhpp Lima1 Lmo2 LOC270362 LOC545174 LOC545964 Lrrk1 Lrrn1 Lta Ly6g6e Lzts2 Mapk10
Meox1 Miat Mib2 Mir670hg Mir9-2hg Mmp25 Mnx1 Morn1 Mpp4 Ms4a10 Msx3 Mtmr11 Mtnr1b Mug7-ps Mup4 Mx2 Myo10 Nmi Myom2 Neurod5 Nkain2 Nkd1 Nme5 Notum Nova1
Npas2 Nrcam Nrsn1 Nrxn3 Nsl1 Nudt7 Nutm2 Oas1c Oas1h Onecut1 Onecut2 Oog2 Or10ak11 Or10h28 Or13d1 Or14a260 Or1e1f Or1j13 Id3 Or1n2 Or2ag17 Or2ag2b Or4c10b Or52r1c Or5m11b
Or6c208 Or8b40 Or8h8 Otud7a Otx2 Pard3 Parp12 Pcdh18 Pcdha8 Pcdhb21 Pcsk2 Pde5a Pdhx Pdk4 Pdlim3 Pdzk1 Pdzrn3 Pdzrn4 Pi16 Platr5 Plbd1 Plcb1 Plxna4 Pou3f1 Pou3f3
Ppm1e Ppp1r2-ps7 Prickle1 Prickle2 Prl4a1 Prmt8 Proc Prokr1 Prox1 Prph2 Prss47 Prss51 Psmb8 Psme2 Ptchd4 Ptger3 Ptger4 Pyy Rab19 Rad51ap2 Ramp2 Rasd2 Rasl12 Rgmb Rgs2
Rgs8 Rhox8 Rimbp2 Rnf152 Rnf180 Ror1 Rpe65 Rpl11 Rpsa Rtf1 Rtp4 Ryr3 Sall2 Samd9l Satb1 Scnn1a Sct Sectm1b Sel1l3 Selenop Sema3e Sema6a Serinc5 Serpina5 Spic
Sertm1 Sfmbt1 Sh2d1a Sis Slc16a7 Slc22a16 Slc25a30 Slc2a1 Slc34a2 Slc35f1 Slc5a7 Slc6a3 Slc6a4 Slc8a2 Slco1a5 Slit2 Snap91 Snca Snx29 Sofu1 Sox5 Sp8 Spaca4 Specc1 Speer4b
Speg Spon1 Spsb4 Srek1 Srrm4 Ssxb1 Ssxb3 Stk32a Stk32b Stpg3 Styk1 Syt13 Sytl2 Tbx4 Tceal6 Tcl1b4 Tex16 Tex35 Tfap2b Tff3 Tgtp1 Thbs4 Tic1 Tmc5 Tmeff2
Tmem100 Tmem106a Tmem145 Tmem200a Tmprss7 Tnc Tnfaip8l3 Tnfsf11 Tnnc2 Tox3 Tppp Trak1 Trarg1 Trim12c Trim15 Trim36 Trim55 Trim62 Trpc3 Tspear Ttc7 Txlnb Ucma Unc5cl Uox
Usp15 Vat1l Vmn1r212 Vmn1r231 Vpreb1b Vwa5a Vwa5b1 Vwa5b2 Vwde Wdr17 Wnt5a Wnt8a Wt1 Zar1 Zc3h12a Zdhhc14 Zfp422-ps Zfp518a Zfp520-ps Zfp560 Zfp608 Zfp811 Zic1 Zic2 Zic5
Zp2 Zswim4

Gene set: ID1-19796622
Study: PMID:19796622
